Organism: Homo sapiens
Source: DisGeNET, all sources
Class: Neoplastic Process

Score below 0.1, mostly text-mined (16):
CDX2 CTNNB1 EGFR ERBB2 FOLH1 KRAS NOS1 WNK3 SELE STC1 ABCC8 TCF4 TTR SMUG1 LEF1 NANOS1

Disease: Cerebral metastasis
UMLS: C0555278
